Organism: Homo sapiens
Source: Human Phenotype Ontology gene annotations

Genes with this phenotype in their diseases (10):
- COG8 (component of oligomeric golgi complex 8): COG8-congenital disorder of glycosylation (OMIM:611182, 1/3)
- GNPTAB (N-acetylglucosamine-1-phosphate transferase subunits alpha and beta): mucolipidosis type III, alpha/beta (OMIM:252600, 1/1)
- GNPTG (N-acetylglucosamine-1-phosphate transferase subunit gamma): GNPTG-mucolipidosis (OMIM:252605, 1/1)
- HK1 (hexokinase 1): Charcot-Marie-Tooth disease type 4G (OMIM:605285)
- HSPB1 (heat shock protein family B (small) member 1): Charcot-Marie-Tooth disease axonal type 2F (OMIM:606595, 3/7)
- INF2 (inverted formin 2): Charcot-Marie-Tooth disease dominant intermediate E (OMIM:614455)
- NDRG1 (N-myc downstream regulated 1): Charcot-Marie-Tooth disease type 4D (OMIM:601455, 2/3)
- PDXK (pyridoxal kinase): neuropathy, hereditary motor and sensory, type VIc, with optic atrophy (OMIM:618511, 3/5)
- SIGMAR1 (sigma receptor chaperone 1): autosomal recessive distal spinal muscular atrophy 2 (OMIM:605726, 1/3)
- SPTAN1 (spectrin alpha, non-erythrocytic 1): neuronopathy, distal hereditary motor, autosomal dominant 11 (OMIM:620528, 1/1)

Phenotype: Claw hand deformity
An abnormality of the hand characterized by metacarpophalangeal (MCP) hyperextension and proximal interphalangeal (PIP) and distal interphalangeal (DIP) flexion. The position of the affected hand is said to resemble a claw.
Identifier: HP:0034337
Parent terms: is a Joint contracture of the hand
